Organism: Rattus norvegicus
Source: miEAA, miRBase Seed family mature

microRNAs (1):
- rno-miR-653-5p

microRNA set: UGAAACA
